Organism: Homo sapiens
Source: CellMarker 2.0
Tissue: Ovary
Condition: Ovarian Cancer

Marker genes (6):
- COL1A2 (collagen type I alpha 2 chain): experiment (PMID 35196078)
- DCN (decorin): experiment (PMID 35196078)
- FGFR1 (fibroblast growth factor receptor 1): experiment (PMID 35196078)
- PECAM1 (platelet and endothelial cell adhesion molecule 1): reported as CD31; experiment (PMID 32193378)
- SMN1 (survival of motor neuron 1, telomeric): reported as SMA; experiment (PMID 32193378)
- Vimentin: experiment (PMID 32193378)

Cell type: Stromal cell, Ovary, Ovarian Cancer
Cell Ontology: CL:0000499
Papers: Immunogenomic profiling determines responses to combined PARP and PD-1 inhibition in ovarian cancer. Nature communications 2020 (PMID 32193378) | Longitudinal single-cell RNA-seq analysis reveals stress-promoted chemoresistance in metastatic ovarian cancer. Science advances 2022 (PMID 35196078)
